Organism: Macaca mulatta
Source: Gene Ontology annotations
Aspect: cellular component
Evidence codes: IBA biological aspect of ancestor; IEA electronic annotation

Genes annotated directly (2):
- TLR1 (toll like receptor 1): part of, IBA; IEA
- TLR2 (toll like receptor 2): part of, IEA

GO term: Toll-like receptor 1-Toll-like receptor 2 protein complex
A heterodimeric protein complex containing Toll-like receptor 1 (TLR1) and Toll-like receptor 2 (TLR2).
Identifier: GO:0035354
Synonyms: TLR1-TLR2 protein complex; TLR1:TLR2 complex; TLR2:TLR1 heterodimer; toll-like receptor TLR1:TLR2 heterodimeric complex
Parent terms: is a plasma membrane signaling receptor complex
